microRNA set: CYP24A1
Species: Homo sapiens
Database: miEAA, miRTarBase mature

microRNAs (15):
hsa-miR-7157-3p, hsa-miR-6889-3p, hsa-miR-26b-5p, hsa-miR-3977, hsa-miR-4666b, hsa-miR-6737-3p, hsa-miR-215-5p, hsa-miR-125b-5p, hsa-miR-5008-3p, hsa-miR-218-5p, hsa-miR-4643, hsa-miR-8485, hsa-miR-192-5p, hsa-miR-636, hsa-miR-654-3p
